mitotic DNA replication checkpoint (GO:0033314)
Caenorhabditis elegans, WormEnrichr library Coexpression Predicted GO Biological Process 2018

Set type: genes predicted for the term from their co-expression with genes already linked to it

Genes (77):
- wee-1.3 (Membrane-associated tyrosine- and threonine-specific cdc2-inhibitory kinase wee-1.3)
- gld-3 (Defective in germ line development protein 3)
- efl-1 (E2F/DP family winged-helix DNA-binding domain-containing protein)
- sut-6 (FHA domain-containing protein)
- usip-1 (U6 snRNA-specific terminal uridylyltransferase)
- mcm-10 (Protein MCM10 homolog)
- act-2 (Actin-2)
- orc-5 (Origin recognition complex subunit 5 C-terminal domain-containing protein)
- rnr-1 (Ribonucleoside-diphosphate reductase large subunit)
- pri-1 (DNA primase small subunit)
- slx-1 (Structure-specific endonuclease subunit SLX1 homolog)
- rpa-1 (putative replication factor A 73 kDa subunit)
- spn-4 (RRM domain-containing protein)
- bub-3 (Mitotic checkpoint protein bub-3)
- rfc-3 (Replication factor C subunit 3)
- pash-1 (DRBM domain-containing protein)
- mcm-4 (DNA replication licensing factor mcm-4)
- mre-11 (Double-strand break repair protein mre-11)
- plk-1 (Serine/threonine-protein kinase plk-1)
- dscc-1 (Sister chromatid cohesion protein DCC1)
- czw-1 (Centromere/kinetochore protein zw10 homolog)
- tim-1 (Protein timeless homolog)
- gpd-1 (Glyceraldehyde-3-phosphate dehydrogenase 1)
- eri-5 (Protein kinase domain-containing protein;Tudor domain-containing protein)
- smg-4 (UPF3 domain-containing protein)
- drsh-1 (Ribonuclease 3)
- rnr-2 (Ribonucleoside-diphosphate reductase small chain)
- him-17 (High Incidence of Males (increased X chromosome loss))
- bath-42 (BTB and MATH domain-containing protein 42)
- hsr-9 (Protein hsr-9)
- ubq-1 (Ubiquitin-related)
- pcn-1 (Proliferating cell nuclear antigen)
- asfl-1 (putative histone chaperone asf-1-like protein)
- mex-6 (Zinc finger protein mex-6)
- him-10 (Kinetochore protein Nuf2 homolog)
- imb-2 (Importin N-terminal domain-containing protein)
- ari-1.4 (Ariadne domain-containing protein;RBR-type E3 ubiquitin transferase)
- lex-1 (Tat-binding homolog 7)
- F56F11.4 (AAA+ ATPase domain-containing protein)
- fzy-1 (WD repeat-containing protein fzy-1)
- ifet-1 (Translational repressor ifet-1)
- tsp-12 (Tetraspanin-12)
- rcor-1 (REST corepressor rcor-1)
- cdk-1 (Cyclin-dependent kinase 1)
- npp-5 (Nuclear pore complex protein 5)
- pold-1 (DNA polymerase delta catalytic subunit)
- zen-4 (Kinesin-like protein)
- sun-1 (Sun domain-containing protein 1)
- npp-2 (Nuclear pore complex protein Nup85)
- spt-16 (FACT complex subunit spt-16)
- meg-4 (J domain-containing protein)
- F40F8.11 (NADAR domain-containing protein)
- cyb-2.2 (Cyclin N-terminal domain-containing protein)
- rad-51 (DNA repair protein RAD51 homolog)
- zipt-2.4 (Zinc transporter ZIP3)
- knl-1 (Outer kinetochore KNL1 complex subunit knl-1)
- ima-1 (Importin subunit alpha-1)
- isw-1 (Chromatin-remodeling complex ATPase chain isw-1)
- cup-5 (Polycystin cation channel PKD1/PKD2 domain-containing protein)
- npp-19 (Nucleoporin NUP35)
- mcm-7 (DNA replication licensing factor MCM7)
- meg-2 (Protein meg-2)
- T19H12.2 (Acidic leucine-rich nuclear phosphoprotein 32-related protein 2)
- lin-53 (putative histone-binding protein lin-53)
- scc-1 (Sister chromatid cohesion protein 1)
- cdc-25.1 (M-phase inducer phosphatase cdc-25.1)
- dsh-2 (DiSHevelled related)
- msh-2 (DNA mismatch repair proteins mutS family domain-containing protein)
- nasp-2 (Tetratricopeptide SHNi-TPR domain-containing protein)
- hcf-1 (Host cell factor homolog hcf-1)
- ergo-1 (Piwi domain-containing protein;Piwi-like protein ergo-1)
- tba-1 (Tubulin alpha chain)
- aptf-3 (Transcription factor AP-2 C-terminal domain-containing protein)
- icp-1 (Inner centromere protein ARK-binding domain-containing protein)
- npp-10 (Nuclear pore complex protein Nup98)
- hira-1 (Protein HIRA;Protein HIRA-like C-terminal domain-containing protein)
- ctf-4 (WDHD1/CFT4 second beta-propeller domain-containing protein)
